GO term: adenylyltransferase activity
Species: Gallus gallus
Database: Gene Ontology annotations
Description: Catalysis of the transfer of an adenylyl group to an acceptor.
Identifier: GO:0070566
Parent terms: is a nucleotidyltransferase activity
Child terms with annotated genes: nicotinamide-nucleotide adenylyltransferase activity (3); 2'-5'-oligoadenylate synthetase activity (1); ATP:ADP adenylyltransferase activity (1); FMN adenylyltransferase activity (1); nicotinate-nucleotide adenylyltransferase activity (3); pantetheine-phosphate adenylyltransferase activity (1); sulfate adenylyltransferase activity (2); adenylylsulfate-ammonia adenylyltransferase activity (1); molybdopterin adenylyltransferase activity (1); molybdopterin-synthase adenylyltransferase activity (1); AMPylase activity (2); poly(A) RNA polymerase activity (10)
Aspect: molecular function
Evidence codes: IEA electronic annotation

Genes annotated directly (3):
- PAPD7 (poly(A) RNA polymerase D7, non-canonical): enables, IEA
- MOCS3 (molybdenum cofactor synthesis 3): enables, IEA
- PAPD5 (poly(A) RNA polymerase D5, non-canonical): enables, IEA

Further genes annotated to more specific terms (21):
FHIT FAM46B MTPAP FLAD1 PAPOLG PAPSS2 FICD SELENOO TENT5A NMNAT3 PAPD4 OASL PAPOLB GPHN PAPSS1 FAM46C NMNAT2 A0A8V0ZIN8 FAM46D NMNAT1 CHST4
